Set: G93656SY
Species: Homo sapiens
Database: Enrichr library GlyGen Glycosylated Proteins 2022
Set type: proteins carrying a glycan
Resource: https://www.glygen.org/

Genes (49):
CPN2, TREML2, GP5, IGF2R, VNN1, IFNAR1, LPA, FBN1, HGF, LGALS3BP, MET, SERPINA5, MEGF8, EPO, CHL1, PTPRF, HP, UMOD, SERPINA4, ORM1, DSC2, ACE2, PLG, ORM2, SERPINA1,
AXL, HYOU1, F8, C1R, PTPRK, CPB2, SERPINA3, TCN1, LRP1, MST1, ENPEP, ITIH4, IGFALS, LTF, ADGRG6, CDH13, SERPINC1, EGFR, ECM1, LAMA2, MMRN1, COL6A3, CDH2, ADGRL4
